Organism: Caenorhabditis elegans
Source: WormBase phenotype annotations

Genes whose perturbation gives this phenotype (2):
- sop-3 (Mediator complex subunit 1;Mediator of RNA polymerase II transcription subunit 1.1): (RNAi) WBPaper00004616
- pry-1 (Axin-like protein pry-1): (allele) WBPaper00003428

Phenotype: extra rays
Animals exhibit an extra number of the finger-like sensory sensilla that project from the tail and embed in the male fan.
Identifier: WBPhenotype:0002210
Parent terms: is a male tail sensory ray development variant
